# GOLGA8B

Organism: Homo sapiens
Source: miEAA, miRTarBase mature

microRNAs (54):
hsa-miR-5705 hsa-miR-936 hsa-miR-32-5p hsa-miR-30a-5p hsa-miR-30e-5p hsa-miR-181d-5p hsa-miR-450b-5p hsa-miR-128-3p hsa-miR-513c-3p hsa-miR-3681-3p hsa-miR-367-3p hsa-miR-30d-5p hsa-miR-103a-3p hsa-miR-181b-5p hsa-miR-6857-3p hsa-miR-7156-3p hsa-miR-1301-3p hsa-miR-4282 hsa-miR-4439 hsa-miR-3136-5p hsa-miR-107 hsa-miR-30b-5p hsa-miR-5047 hsa-miR-548c-3p hsa-miR-125b-5p
hsa-miR-6855-3p hsa-miR-92b-3p hsa-miR-3606-3p hsa-miR-125a-5p hsa-miR-4705 hsa-miR-378a-3p hsa-miR-383-3p hsa-miR-578 hsa-miR-646 hsa-miR-4468 hsa-miR-181a-5p hsa-miR-181c-5p hsa-miR-4732-3p hsa-miR-216a-3p hsa-miR-4319 hsa-miR-6834-3p hsa-miR-363-3p hsa-miR-513a-3p hsa-miR-670-5p hsa-miR-376a-2-5p hsa-miR-335-5p hsa-miR-4302 hsa-miR-526b-5p hsa-miR-345-3p hsa-miR-25-3p
hsa-miR-92a-3p hsa-miR-4513 hsa-miR-1291 hsa-miR-30c-5p
